# neuroaxonal dystrophy

Organism: Caenorhabditis elegans
Source: Alliance of Genome Resources disease annotations
Evidence codes: IEA electronic annotation

A nonspecific term referring both to the pathologic finding of swelling of distal portions of axons in the brain and to disorders which feature this finding. Neuroaxonal dystrophy is seen in various genetic diseases, vitamin deficiencies, and aging. Infantile neuroaxonal dystrophy is an autosomal recessive disease characterized by arrested psychomotor development at 6 months to 2 years of age, ataxia, brain stem dysfunction, and quadriparesis. Juvenile and adult forms also occur. Pathologic findings include brain atrophy and widespread accumulation of axonal spheroids throughout the neuroaxis, peripheral nerves, and dental pulp. (From Davis & Robertson, Textbook of Neuropathology, 2nd ed, p927)

Associated genes (5):
- blos-8 (BLOC-1-related complex subunit 7): implicated via orthology, IEA based on Borcs7 (Mmu)
- C45B2.6 (phospholipase A2): implicated via orthology, IEA based on PLA2G6 (Hsa)
- gana-1 (Alpha-galactosidase): implicated via orthology, IEA based on NAGA (Hsa)
- ipla-2 (Intracellular phospholipase A2): implicated via orthology, IEA based on PLA2G6 (Hsa)
- ipla-3 (Phospholipase A(2);phospholipase A2): implicated via orthology, IEA based on PLA2G6 (Hsa)

Further genes annotated to more specific terms (17):
- atg-18 (Autophagy-related protein 18)
- B0395.3 (Choline/carnitine acyltransferase domain-containing protein)
- epg-6 (Ectopic P granules protein 6)
- ftn-1 (Ferritin)
- ftn-2 (Ferritin)
- hrg-10 (DUF833-domain-containing protein)
- hrg-9 (Transport and Golgi organization protein 2 homolog)
- ndab-1 (Acyl carrier protein)
- ndab-2 (Acyl carrier protein)
- pnk-1 (Pantothenate kinase;pantothenate kinase)
- pnk-4 (4'-phosphopantetheine phosphatase)
- ppcd-1 (Flavoprotein domain-containing protein)
- reps-1 (REPS (RalBP1-associated Eps domain-containing protein) homolog)
- T05G5.5 (Dephospho-CoA kinase)
- ver-1 (Protein ver-1)
- ver-3 (Tyrosine-protein kinase receptor ver-3)
- Y65B4A.8 (Cytidyltransferase-like domain-containing protein)

Identifier: DOID:2367
Synonyms: adult neuroaxonal dystrophy; juvenile neuroaxonal dystrophy; late infantile neuroaxonal dystrophy; neuroaxonal dystrophies
Parent terms: is a cerebral degeneration
Child terms with annotated genes: CSF1R-related brain malformation and osteopetrosis (2); TANGO2-related metabolic encephalopathy and arrythmias (2); neurodegeneration with brain iron accumulation (16); Schindler disease type 1 (1)
